Phenotype: actin cytoskeleton morphology: normal
Species: Candida albicans SC5314
Database: Candida Genome Database phenotype annotations
Description: The size, shape, or appearance of the actin cytoskeleton.

Genes whose perturbation gives this phenotype (1):
- RAC1 (Rho family GTPase): null, homozygous diploid, classical genetics PMID:16467473
